GO term: negative regulation of circadian sleep/wake cycle, non-REM sleep
Species: Rattus norvegicus
Database: Gene Ontology annotations
Description: Any process that stops, prevents or reduces the duration or quality of non-rapid eye movement (NREM) sleep.
Identifier: GO:0042323
Synonyms: down regulation of circadian sleep/wake cycle, non-REM sleep; down-regulation of circadian sleep/wake cycle, non-REM sleep; downregulation of circadian sleep/wake cycle, non-REM sleep; negative regulation of non-REM sleep
Parent terms: is a negative regulation of circadian sleep/wake cycle, sleep; is a regulation of circadian sleep/wake cycle, non-REM sleep
Regulates: negatively regulates circadian sleep/wake cycle, non-REM sleep
Aspect: biological process
Evidence codes: IDA direct assay; IMP mutant phenotype

Genes annotated directly (3):
- Ptger1 (prostaglandin E receptor 1): involved in, IDA PMID:10923657
- Ada (adenosine deaminase): involved in, IMP PMID:19066225
- Adora1 (adenosine A1 receptor): involved in, IMP PMID:19491711
